Disease: schizophrenia 9
Species: Danio rerio
Database: Alliance of Genome Resources disease annotations
Description: A schizophrenia that has material basis in a mutation of the DISC1 gene on chromosome 1q42.2.
Identifier: DOID:0070085
Synonyms: schizophrenia 9 with or without an affective disorder; SCHIZOPHRENIA SUSCEPTIBILITY LOCUS, CHROMOSOME 1q42-RELATED; SCZD9
Parent terms: is a monogenic disease; is a schizophrenia
Evidence codes: IEA electronic annotation

Associated genes (1):
- disc1 (DISC1 scaffold protein): implicated via orthology, IEA based on DISC1 (Hsa)
